Term: short-rib thoracic dysplasia 9 with or without polydactyly
Species: Homo sapiens
Database: DISEASES (Jensen lab), knowledge channel; confidence from 1 to 5
Description: An asphyxiating thoracic dystrophy that has material basis in homozygous or compound heterozygous mutation in the IFT140 gene on chromosome 16p13.
Identifier: DOID:0110097
Synonyms: conorenal dysplasia; conorenal syndrome; Mainzer-Saldino chondrodysplasia; Mainzer-Saldino disease; Mainzer-Saldino syndrome; MZSDS
Parent terms: is a asphyxiating thoracic dystrophy; is a autosomal recessive disease; is a cerebellar ataxia; is a retinitis pigmentosa

Genes annotated directly (1):
- IFT140 (intraflagellar transport 140): confidence 5, MedlinePlus
